microRNA set: nuclear estrogen receptor binding (GO:0030331)
Species: Homo sapiens
Database: miEAA, GO Annotations indirect mature

microRNAs (778):
hsa-let-7a-3p, hsa-let-7a-5p, hsa-let-7b-3p, hsa-let-7b-5p, hsa-let-7c-5p, hsa-let-7d-5p, hsa-let-7e-5p, hsa-let-7f-1-3p, hsa-let-7f-2-3p, hsa-let-7f-5p, hsa-let-7g-5p, hsa-let-7i-5p, hsa-miR-1-3p, hsa-miR-100-5p, hsa-miR-101-3p, hsa-miR-101-5p, hsa-miR-103a-3p, hsa-miR-105-5p, hsa-miR-106b-3p, hsa-miR-107, hsa-miR-10a-5p, hsa-miR-10b-5p, hsa-miR-1178-3p, hsa-miR-1182, hsa-miR-1183,
hsa-miR-1184, hsa-miR-1185-1-3p, hsa-miR-1185-2-3p, hsa-miR-122-3p, hsa-miR-1224-3p, hsa-miR-1226-3p, hsa-miR-1229-3p, hsa-miR-122b-5p, hsa-miR-1236-3p, hsa-miR-1238-5p, hsa-miR-124-3p, hsa-miR-124-5p, hsa-miR-1249-5p, hsa-miR-1252-3p, hsa-miR-1252-5p, hsa-miR-1253, hsa-miR-1255a, hsa-miR-1255b-5p, hsa-miR-1258, hsa-miR-125b-2-3p, hsa-miR-125b-5p, hsa-miR-1265, hsa-miR-1266-3p, hsa-miR-1275, hsa-miR-1277-5p,
hsa-miR-128-3p, hsa-miR-1287-5p, hsa-miR-129-5p, hsa-miR-1296-3p, hsa-miR-1299, hsa-miR-1301-3p, hsa-miR-1301-5p, hsa-miR-1304-3p, hsa-miR-1307-3p, hsa-miR-130a-3p, hsa-miR-130b-3p, hsa-miR-130b-5p, hsa-miR-1321, hsa-miR-1343-3p, hsa-miR-137-3p, hsa-miR-138-2-3p, hsa-miR-139-5p, hsa-miR-140-3p, hsa-miR-141-3p, hsa-miR-141-5p, hsa-miR-142-3p, hsa-miR-144-3p, hsa-miR-145-5p, hsa-miR-146a-3p, hsa-miR-1470,
hsa-miR-147a, hsa-miR-148b-3p, hsa-miR-148b-5p, hsa-miR-149-3p, hsa-miR-149-5p, hsa-miR-150-3p, hsa-miR-1537-5p, hsa-miR-155-5p, hsa-miR-15a-5p, hsa-miR-15b-5p, hsa-miR-16-2-3p, hsa-miR-16-5p, hsa-miR-17-3p, hsa-miR-17-5p, hsa-miR-181a-5p, hsa-miR-181b-2-3p, hsa-miR-181b-3p, hsa-miR-1827, hsa-miR-183-3p, hsa-miR-185-3p, hsa-miR-186-5p, hsa-miR-188-3p, hsa-miR-18a-5p, hsa-miR-18b-3p, hsa-miR-18b-5p,
hsa-miR-1908-5p, hsa-miR-190a-3p, hsa-miR-1910-5p, hsa-miR-1911-5p, hsa-miR-192-3p, hsa-miR-192-5p, hsa-miR-193b-3p, hsa-miR-193b-5p, hsa-miR-195-3p, hsa-miR-195-5p, hsa-miR-196a-5p, hsa-miR-196b-5p, hsa-miR-197-3p, hsa-miR-1976, hsa-miR-19a-3p, hsa-miR-19a-5p, hsa-miR-19b-1-5p, hsa-miR-19b-2-5p, hsa-miR-19b-3p, hsa-miR-200a-3p, hsa-miR-200a-5p, hsa-miR-203a-3p, hsa-miR-204-5p, hsa-miR-205-5p, hsa-miR-2053,
hsa-miR-206, hsa-miR-208a-3p, hsa-miR-208a-5p, hsa-miR-208b-3p, hsa-miR-208b-5p, hsa-miR-20b-5p, hsa-miR-21-5p, hsa-miR-211-5p, hsa-miR-2110, hsa-miR-2113, hsa-miR-2114-5p, hsa-miR-2115-5p, hsa-miR-214-3p, hsa-miR-215-3p, hsa-miR-215-5p, hsa-miR-216b-3p, hsa-miR-218-2-3p, hsa-miR-218-5p, hsa-miR-22-3p, hsa-miR-221-3p, hsa-miR-222-3p, hsa-miR-223-5p, hsa-miR-224-3p, hsa-miR-224-5p, hsa-miR-2276-5p,
hsa-miR-2355-5p, hsa-miR-2392, hsa-miR-23a-3p, hsa-miR-23a-5p, hsa-miR-23b-3p, hsa-miR-23b-5p, hsa-miR-24-3p, hsa-miR-2467-3p, hsa-miR-25-3p, hsa-miR-26a-5p, hsa-miR-26b-3p, hsa-miR-27a-3p, hsa-miR-27b-3p, hsa-miR-297, hsa-miR-298, hsa-miR-299-5p, hsa-miR-29a-5p, hsa-miR-29b-3p, hsa-miR-29c-3p, hsa-miR-300, hsa-miR-301a-3p, hsa-miR-301a-5p, hsa-miR-301b-3p, hsa-miR-301b-5p, hsa-miR-302a-3p,
hsa-miR-302a-5p, hsa-miR-302b-3p, hsa-miR-302c-3p, hsa-miR-302d-3p, hsa-miR-302e, hsa-miR-3064-3p, hsa-miR-30a-5p, hsa-miR-30b-5p, hsa-miR-30c-5p, hsa-miR-30d-5p, hsa-miR-30e-5p, hsa-miR-3117-5p, hsa-miR-3120-3p, hsa-miR-3120-5p, hsa-miR-3121-5p, hsa-miR-3123, hsa-miR-3124-3p, hsa-miR-3126-5p, hsa-miR-3127-3p, hsa-miR-3128, hsa-miR-3135b, hsa-miR-3140-3p, hsa-miR-3144-3p, hsa-miR-3145-3p, hsa-miR-3146,
hsa-miR-3147, hsa-miR-3149, hsa-miR-3150a-3p, hsa-miR-3151-3p, hsa-miR-3154, hsa-miR-3155a, hsa-miR-3155b, hsa-miR-3157-3p, hsa-miR-3158-5p, hsa-miR-3161, hsa-miR-3162-3p, hsa-miR-3163, hsa-miR-3170, hsa-miR-3179, hsa-miR-3184-5p, hsa-miR-3185, hsa-miR-3190-3p, hsa-miR-3192-3p, hsa-miR-32-5p, hsa-miR-3202, hsa-miR-320a-3p, hsa-miR-324-5p, hsa-miR-329-3p, hsa-miR-331-3p, hsa-miR-335-3p,
hsa-miR-335-5p, hsa-miR-338-3p, hsa-miR-33a-5p, hsa-miR-342-3p, hsa-miR-345-5p, hsa-miR-34a-3p, hsa-miR-34a-5p, hsa-miR-34b-3p, hsa-miR-34b-5p, hsa-miR-34c-3p, hsa-miR-361-3p, hsa-miR-361-5p, hsa-miR-3613-5p, hsa-miR-3614-3p, hsa-miR-3617-5p, hsa-miR-362-3p, hsa-miR-3622a-5p, hsa-miR-363-3p, hsa-miR-3659, hsa-miR-3661, hsa-miR-3662, hsa-miR-3663-5p, hsa-miR-3666, hsa-miR-3667-3p, hsa-miR-3668,
hsa-miR-367-3p, hsa-miR-3678-3p, hsa-miR-3679-3p, hsa-miR-3688-5p, hsa-miR-3689d, hsa-miR-369-3p, hsa-miR-3690, hsa-miR-3691-3p, hsa-miR-3692-3p, hsa-miR-370-3p, hsa-miR-371b-3p, hsa-miR-372-3p, hsa-miR-373-3p, hsa-miR-374a-5p, hsa-miR-374b-5p, hsa-miR-375-3p, hsa-miR-378a-3p, hsa-miR-378b, hsa-miR-378c, hsa-miR-378d, hsa-miR-378e, hsa-miR-378f, hsa-miR-378h, hsa-miR-378i, hsa-miR-378j,
hsa-miR-381-3p, hsa-miR-383-5p, hsa-miR-3908, hsa-miR-3909, hsa-miR-3914, hsa-miR-3920, hsa-miR-3921, hsa-miR-3922-5p, hsa-miR-3923, hsa-miR-3925-3p, hsa-miR-3925-5p, hsa-miR-3927-3p, hsa-miR-3934-3p, hsa-miR-3934-5p, hsa-miR-3935, hsa-miR-3936, hsa-miR-3941, hsa-miR-3942-5p, hsa-miR-3943, hsa-miR-3973, hsa-miR-410-3p, hsa-miR-411-5p, hsa-miR-412-3p, hsa-miR-421, hsa-miR-422a,
hsa-miR-423-3p, hsa-miR-423-5p, hsa-miR-424-3p, hsa-miR-424-5p, hsa-miR-425-5p, hsa-miR-4251, hsa-miR-4254, hsa-miR-4255, hsa-miR-4256, hsa-miR-4260, hsa-miR-4264, hsa-miR-4269, hsa-miR-4270, hsa-miR-4271, hsa-miR-4279, hsa-miR-4282, hsa-miR-4284, hsa-miR-4286, hsa-miR-4287, hsa-miR-4290, hsa-miR-4295, hsa-miR-4297, hsa-miR-4303, hsa-miR-4310, hsa-miR-4313,
hsa-miR-432-3p, hsa-miR-4323, hsa-miR-4328, hsa-miR-4418, hsa-miR-4420, hsa-miR-4422, hsa-miR-4423-3p, hsa-miR-4425, hsa-miR-4427, hsa-miR-4433a-3p, hsa-miR-4433a-5p, hsa-miR-4433b-3p, hsa-miR-4433b-5p, hsa-miR-4435, hsa-miR-4436a, hsa-miR-4441, hsa-miR-4451, hsa-miR-4457, hsa-miR-4458, hsa-miR-4468, hsa-miR-4469, hsa-miR-4474-3p, hsa-miR-4476, hsa-miR-4481, hsa-miR-4490,
hsa-miR-4496, hsa-miR-449a, hsa-miR-449c-3p, hsa-miR-4500, hsa-miR-450a-2-3p, hsa-miR-450b-3p, hsa-miR-4510, hsa-miR-452-5p, hsa-miR-4522, hsa-miR-4524a-3p, hsa-miR-4524b-3p, hsa-miR-4525, hsa-miR-4527, hsa-miR-4528, hsa-miR-4530, hsa-miR-4533, hsa-miR-4539, hsa-miR-454-3p, hsa-miR-455-3p, hsa-miR-4637, hsa-miR-4638-5p, hsa-miR-4639-3p, hsa-miR-4641, hsa-miR-4642, hsa-miR-4643,
hsa-miR-4653-5p, hsa-miR-4658, hsa-miR-4659a-3p, hsa-miR-4659b-3p, hsa-miR-4660, hsa-miR-4662a-5p, hsa-miR-4665-5p, hsa-miR-4666a-3p, hsa-miR-4667-3p, hsa-miR-4668-3p, hsa-miR-4668-5p, hsa-miR-4671-3p, hsa-miR-4680-3p, hsa-miR-4682, hsa-miR-4685-3p, hsa-miR-4688, hsa-miR-4691-5p, hsa-miR-4694-5p, hsa-miR-4703-5p, hsa-miR-4705, hsa-miR-4708-3p, hsa-miR-4708-5p, hsa-miR-4709-3p, hsa-miR-4712-3p, hsa-miR-4713-5p,
hsa-miR-4714-5p, hsa-miR-4715-3p, hsa-miR-4716-5p, hsa-miR-4717-5p, hsa-miR-4718, hsa-miR-4719, hsa-miR-4722-3p, hsa-miR-4723-5p, hsa-miR-4724-5p, hsa-miR-4725-3p, hsa-miR-4728-3p, hsa-miR-4728-5p, hsa-miR-4735-5p, hsa-miR-4738-3p, hsa-miR-4739, hsa-miR-4745-5p, hsa-miR-4747-5p, hsa-miR-4750-3p, hsa-miR-4753-5p, hsa-miR-4755-5p, hsa-miR-4756-5p, hsa-miR-4758-5p, hsa-miR-4762-5p, hsa-miR-4765, hsa-miR-4766-3p,
hsa-miR-4768-3p, hsa-miR-4768-5p, hsa-miR-4772-3p, hsa-miR-4772-5p, hsa-miR-4775, hsa-miR-4776-3p, hsa-miR-4778-3p, hsa-miR-4781-3p, hsa-miR-4782-5p, hsa-miR-4789-5p, hsa-miR-4794, hsa-miR-4797-3p, hsa-miR-484, hsa-miR-486-3p, hsa-miR-491-5p, hsa-miR-496, hsa-miR-497-5p, hsa-miR-4999-5p, hsa-miR-499a-5p, hsa-miR-499b-5p, hsa-miR-5000-3p, hsa-miR-5001-3p, hsa-miR-5002-5p, hsa-miR-5003-3p, hsa-miR-5006-3p,
hsa-miR-5008-3p, hsa-miR-500a-5p, hsa-miR-501-5p, hsa-miR-5010-3p, hsa-miR-5010-5p, hsa-miR-5011-5p, hsa-miR-5047, hsa-miR-506-5p, hsa-miR-5088-3p, hsa-miR-5089-5p, hsa-miR-509-3-5p, hsa-miR-509-5p, hsa-miR-512-5p, hsa-miR-513b-3p, hsa-miR-513b-5p, hsa-miR-5187-3p, hsa-miR-518c-5p, hsa-miR-5196-5p, hsa-miR-5197-5p, hsa-miR-519a-3p, hsa-miR-519b-3p, hsa-miR-519c-3p, hsa-miR-519d-5p, hsa-miR-520a-3p, hsa-miR-520a-5p,
hsa-miR-520b-3p, hsa-miR-520c-3p, hsa-miR-520d-3p, hsa-miR-520e-3p, hsa-miR-520g-3p, hsa-miR-520h, hsa-miR-521, hsa-miR-522-3p, hsa-miR-525-5p, hsa-miR-532-3p, hsa-miR-539-5p, hsa-miR-548a-5p, hsa-miR-548ab, hsa-miR-548ac, hsa-miR-548ad-5p, hsa-miR-548ae-3p, hsa-miR-548ae-5p, hsa-miR-548ag, hsa-miR-548ah-3p, hsa-miR-548ai, hsa-miR-548aj-3p, hsa-miR-548ak, hsa-miR-548am-3p, hsa-miR-548am-5p, hsa-miR-548ap-5p,
hsa-miR-548aq-3p, hsa-miR-548aq-5p, hsa-miR-548ar-5p, hsa-miR-548as-3p, hsa-miR-548as-5p, hsa-miR-548au-5p, hsa-miR-548av-3p, hsa-miR-548ay-5p, hsa-miR-548az-5p, hsa-miR-548b-5p, hsa-miR-548ba, hsa-miR-548bb-3p, hsa-miR-548bb-5p, hsa-miR-548c-5p, hsa-miR-548d-3p, hsa-miR-548d-5p, hsa-miR-548e-5p, hsa-miR-548g-3p, hsa-miR-548h-3p, hsa-miR-548h-5p, hsa-miR-548i, hsa-miR-548j-3p, hsa-miR-548j-5p, hsa-miR-548l, hsa-miR-548m,
hsa-miR-548n, hsa-miR-548o-5p, hsa-miR-548t-5p, hsa-miR-548u, hsa-miR-548w, hsa-miR-548x-3p, hsa-miR-548y, hsa-miR-548z, hsa-miR-552-3p, hsa-miR-554, hsa-miR-5572, hsa-miR-5580-3p, hsa-miR-5581-3p, hsa-miR-5581-5p, hsa-miR-5582-3p, hsa-miR-5582-5p, hsa-miR-5585-3p, hsa-miR-5586-3p, hsa-miR-5587-5p, hsa-miR-5589-3p, hsa-miR-559, hsa-miR-561-3p, hsa-miR-562, hsa-miR-568, hsa-miR-5680,
hsa-miR-5681b, hsa-miR-5692b, hsa-miR-5692c, hsa-miR-5695, hsa-miR-5697, hsa-miR-5698, hsa-miR-570-3p, hsa-miR-570-5p, hsa-miR-5706, hsa-miR-574-5p, hsa-miR-580-3p, hsa-miR-583, hsa-miR-584-5p, hsa-miR-587, hsa-miR-590-3p, hsa-miR-603, hsa-miR-604, hsa-miR-607, hsa-miR-6073, hsa-miR-6077, hsa-miR-6083, hsa-miR-6085, hsa-miR-6124, hsa-miR-6127, hsa-miR-6128,
hsa-miR-6129, hsa-miR-613, hsa-miR-6130, hsa-miR-6131, hsa-miR-6133, hsa-miR-6134, hsa-miR-615-3p, hsa-miR-618, hsa-miR-619-3p, hsa-miR-619-5p, hsa-miR-621, hsa-miR-623, hsa-miR-624-3p, hsa-miR-625-5p, hsa-miR-626, hsa-miR-629-3p, hsa-miR-631, hsa-miR-634, hsa-miR-641, hsa-miR-646, hsa-miR-647, hsa-miR-6502-5p, hsa-miR-6503-5p, hsa-miR-6506-5p, hsa-miR-651-5p,
hsa-miR-6510-5p, hsa-miR-6511a-3p, hsa-miR-6511b-3p, hsa-miR-6512-3p, hsa-miR-6513-5p, hsa-miR-6515-3p, hsa-miR-6515-5p, hsa-miR-6516-5p, hsa-miR-656-3p, hsa-miR-663a, hsa-miR-664a-5p, hsa-miR-6715b-5p, hsa-miR-6716-5p, hsa-miR-6720-5p, hsa-miR-6727-3p, hsa-miR-6728-5p, hsa-miR-6730-5p, hsa-miR-6732-5p, hsa-miR-6734-3p, hsa-miR-6737-3p, hsa-miR-6741-3p, hsa-miR-6742-5p, hsa-miR-6743-5p, hsa-miR-6744-5p, hsa-miR-6747-3p,
hsa-miR-6749-3p, hsa-miR-675-3p, hsa-miR-6750-5p, hsa-miR-6753-3p, hsa-miR-6754-3p, hsa-miR-6754-5p, hsa-miR-6755-5p, hsa-miR-6756-3p, hsa-miR-6757-3p, hsa-miR-6758-5p, hsa-miR-6759-3p, hsa-miR-6760-3p, hsa-miR-6760-5p, hsa-miR-6762-3p, hsa-miR-6763-5p, hsa-miR-6765-3p, hsa-miR-6768-3p, hsa-miR-6768-5p, hsa-miR-6770-5p, hsa-miR-6772-3p, hsa-miR-6780a-3p, hsa-miR-6780b-5p, hsa-miR-6783-3p, hsa-miR-6784-3p, hsa-miR-6785-5p,
hsa-miR-6787-5p, hsa-miR-6790-5p, hsa-miR-6792-3p, hsa-miR-6793-3p, hsa-miR-6794-3p, hsa-miR-6795-3p, hsa-miR-6797-5p, hsa-miR-6800-3p, hsa-miR-6802-3p, hsa-miR-6806-5p, hsa-miR-6809-3p, hsa-miR-6809-5p, hsa-miR-6810-5p, hsa-miR-6813-5p, hsa-miR-6814-5p, hsa-miR-6815-5p, hsa-miR-6817-3p, hsa-miR-6818-5p, hsa-miR-6822-5p, hsa-miR-6826-3p, hsa-miR-6826-5p, hsa-miR-6829-5p, hsa-miR-6831-5p, hsa-miR-6832-5p, hsa-miR-6833-3p,
hsa-miR-6834-3p, hsa-miR-6834-5p, hsa-miR-6835-3p, hsa-miR-6837-3p, hsa-miR-6838-5p, hsa-miR-6839-5p, hsa-miR-6846-3p, hsa-miR-6846-5p, hsa-miR-6848-5p, hsa-miR-6851-5p, hsa-miR-6852-3p, hsa-miR-6854-5p, hsa-miR-6855-5p, hsa-miR-6856-3p, hsa-miR-6856-5p, hsa-miR-6857-5p, hsa-miR-6859-3p, hsa-miR-6862-3p, hsa-miR-6865-5p, hsa-miR-6867-3p, hsa-miR-6867-5p, hsa-miR-6868-3p, hsa-miR-6869-5p, hsa-miR-6870-5p, hsa-miR-6873-3p,
hsa-miR-6873-5p, hsa-miR-6874-3p, hsa-miR-6875-3p, hsa-miR-6875-5p, hsa-miR-6876-3p, hsa-miR-6876-5p, hsa-miR-6878-5p, hsa-miR-6881-3p, hsa-miR-6883-5p, hsa-miR-6884-3p, hsa-miR-6885-3p, hsa-miR-6887-3p, hsa-miR-6889-3p, hsa-miR-6890-3p, hsa-miR-6894-5p, hsa-miR-7-5p, hsa-miR-7106-5p, hsa-miR-7107-3p, hsa-miR-7108-5p, hsa-miR-7110-3p, hsa-miR-7111-3p, hsa-miR-7111-5p, hsa-miR-7113-3p, hsa-miR-7152-5p, hsa-miR-7154-3p,
hsa-miR-7157-3p, hsa-miR-7157-5p, hsa-miR-7161-5p, hsa-miR-744-5p, hsa-miR-7515, hsa-miR-758-3p, hsa-miR-758-5p, hsa-miR-760, hsa-miR-765, hsa-miR-766-3p, hsa-miR-766-5p, hsa-miR-767-5p, hsa-miR-769-3p, hsa-miR-7705, hsa-miR-7844-5p, hsa-miR-7845-5p, hsa-miR-7847-3p, hsa-miR-7849-3p, hsa-miR-7852-3p, hsa-miR-7853-5p, hsa-miR-7855-5p, hsa-miR-7856-5p, hsa-miR-8055, hsa-miR-8062, hsa-miR-8063,
hsa-miR-8064, hsa-miR-8065, hsa-miR-8066, hsa-miR-8081, hsa-miR-8086, hsa-miR-8087, hsa-miR-8485, hsa-miR-874-3p, hsa-miR-875-3p, hsa-miR-875-5p, hsa-miR-877-3p, hsa-miR-885-5p, hsa-miR-889-5p, hsa-miR-891a-3p, hsa-miR-892b, hsa-miR-9-3p, hsa-miR-9-5p, hsa-miR-921, hsa-miR-922, hsa-miR-92a-3p, hsa-miR-92b-3p, hsa-miR-93-3p, hsa-miR-935, hsa-miR-95-5p, hsa-miR-9500,
hsa-miR-96-5p, hsa-miR-98-3p, hsa-miR-98-5p
